GO term: spliceosomal snRNP assembly
Species: Arabidopsis thaliana
Database: Gene Ontology annotations
Description: The aggregation, arrangement and bonding together of one or more snRNA and multiple protein components to form a ribonucleoprotein complex that is involved in formation of the spliceosome.
Identifier: GO:0000387
Parent terms: is a protein-RNA complex assembly; part of mRNA splicing, via spliceosome
Child terms with annotated genes: spliceosomal tri-snRNP complex assembly (8)
Aspect: biological process
Evidence codes: IBA biological aspect of ancestor; IEA electronic annotation; IMP mutant phenotype

Genes annotated directly (5):
- AT1G54380 (spliceosome protein-like protein): acts upstream of or within, IMP PMID:26170331 | involved in, IEA
- AT2G18740 (Small nuclear ribonucleoprotein family protein): involved in, IBA; IEA
- AT3G11500 (Small nuclear ribonucleoprotein family protein): involved in, IEA
- AT4G03120 (C2H2 and C2HC zinc fingers superfamily protein): involved in, IEA
- AT4G30330 (Small nuclear ribonucleoprotein family protein): involved in, IEA

Genes annotated directly: involved in, IBA (9):
- AT2G47640 (Small nuclear ribonucleoprotein family protein)
- AT3G15610 (Transducin/WD40 repeat-like superfamily protein)
- AT1G13030 (sphere organelles protein-like protein)
- emb1644 (Small nuclear ribonucleoprotein family protein)
- AT1G52730 (Transducin/WD40 repeat-like superfamily protein)
- AT1G54385 (ARM repeat superfamily protein)
- AT3G03970 (ARM repeat superfamily protein)
- AT3G62840 (Small nuclear ribonucleoprotein family protein)
- AT1G15470 (Transducin/WD40 repeat-like superfamily protein)

Genes annotated directly: involved in, IEA; IBA (6):
AT1G20580, AT2G42510, AT3G07590, AT4G02840, AT5G62290, SmD3

Further genes annotated to more specific terms (8):
AT1G70400, AT5G13310, AT5G13970, emb1220, EMB2770, U5.10, U6-29, U6acat
